# negative regulation of cilium assembly

Organism: Sus scrofa
Source: Gene Ontology annotations
Aspect: biological process
Evidence codes: IBA biological aspect of ancestor; IEA electronic annotation; ISS sequence or structural similarity

Any process that stops, prevents or reduces the frequency, rate or extent of cilium assembly.

Genes annotated directly (3):
- GDI2 (GDP dissociation inhibitor 2): involved in, IEA; ISS
- LIMA1 (LIM domain and actin binding 1): involved in, IEA; ISS
- ODF2L (outer dense fiber of sperm tails 2 like): involved in, IBA; IEA

Genes annotated directly: involved in, IEA (14):
CCP110, CDK10, CEP97, KIF24, LIMK2, LUZP1, MARCHF7, MPHOSPH9, TBC1D30, TBC1D7, TESK1, TRIM32, WDR44, YAP1

Further genes annotated to more specific terms (1):
KATNIP

Identifier: GO:1902018
Synonyms: down regulation of ciliogenesis; down regulation of cilium assembly; down-regulation of ciliogenesis; down-regulation of cilium assembly; downregulation of ciliogenesis; downregulation of cilium assembly
Parent terms: is a negative regulation of plasma membrane bounded cell projection assembly; is a regulation of cilium assembly; is a negative regulation of organelle assembly
Regulates: negatively regulates cilium assembly
Child terms with annotated genes: negative regulation of motile cilium assembly (1)
